# Chronic Pain

Organism: Homo sapiens
Source: miEAA, HMDD precursor

microRNAs (6):
- hsa-mir-1825
- hsa-mir-132
- hsa-mir-1288
- hsa-mir-320a
- hsa-mir-1294
- hsa-mir-645
